# Cholestatic Hepatitis

Organism: Homo sapiens
Source: Harmonizome dataset DisGeNET Gene-Disease Associations
Set type: disease
Association: gene-disease associations curated from genetic association studies
Measurement: genetic association by data aggregation from genome-wide association and other genetic association studies

Genes (61):
LCAT, TGFB1, HSD3B7, GGTLC3, PRKAR1A, GH1, SLCO1B1, TJP2, ARR3, NR3C1, SARNP, F2R, NFE2L2, CYP2E1, GPT, CYP27A1, F3, GSK3B, IFNL3, SIRT1, GGT1, ABCB11, HADHA, BEST1, DMD,
RIPK1, VIPAS39, DHCR7, CTF1, ATP8B3, ATP8B1, MSLN, ABCB4, LOC102724197, NR1I2, NEUROG3, NR1H4, CXCL10, TRIM13, APOE, VPS33B, HLA-A, GGTLC1, FGF19, SLC51B, CYP7A1, IL17A, CASR, SHPK, NR1I3,
IL6, VMA22, ATP11C, GNMT, SPG7, TNFRSF10B, FECH, CXADR, NOTCH2, SLC25A13, GABPA

Link: https://www.disgenet.org/browser/0/1/0/C0860204
